Organism: Homo sapiens
Source: Enrichr library InterPro Domains 2019
Set type: genes whose proteins contain a domain or belong to a family
Resource: https://www.ebi.ac.uk/interpro/

Genes (9):
- CUL1 (cullin 1)
- CUL4A (cullin 4A)
- ANAPC2 (anaphase promoting complex subunit 2)
- CUL5 (cullin 5)
- CUL3 (cullin 3)
- CUL9 (cullin 9)
- CUL7 (cullin 7)
- CUL4B (cullin 4B)
- CUL2 (cullin 2)

Gene set: Cullin homology domain
